# PLC/PRF/5

Organism: Homo sapiens
Source: Harmonizome dataset Klijn et al., Nat. Biotechnol., 2015 Cell Line Gene Expression Profiles
Set type: cell line
Association: gene-cell line associations by differential expression of gene across cell lines
Measurement: gene expression by RNA-seq

Human malignant liver hepatoma cell line; established from a 24-years-old human male. The line was originally contaminated with mycoplasma, and was cured by treatment with BM-cycline. The cells secrete HBsAg. (BRENDA Tissue and Enzyme Source Ontology, BTO_0003492)

High expression (712):
TMEM9, BORCS7-ASMT, ARMC6, MAU2, BORCS8, VWA7, AS3MT, LOC100287944, RIC8B, YWHAH, PDE8A, EMILIN2, RFXANK, TADA2A, CSGALNACT1, RTKN, ACACA, SMAD6, RSPH9, UTRN, TMEM161A, SLC16A13, VWA1, NR2C2AP, SYNRG,
LOC401010, DUSP14, FGFR4, SIX5, KLHL15, CLINT1, ARHGEF39, CDKL5, MAP3K8, SPATA2L, DDX52, GPR157, GORASP1, SIK2, C3, CEMIP2, TGFBR2, SLC2A8, ADAMTSL5, CTDSPL, MAMDC4, MRM1, HAPLN3, YWHAH-AS1, PGPEP1,
DOK4, CCNB3, GMCL1, MCM3AP, MRPL46, SUGP1, GPATCH3, KLB, LOC100128979, HABP4, MIR1182, SLC60A2, FAM89A, LYSMD4, UGP2, EPB41L5, MRS2, GCC2, ARPIN, CLU, DNAJB2, PHKA2, RRAS, MAN2A2, MAFK,
PHYH, SEMA4G, TAF1L, CCDC107, MMD, NPAS2, ILK, PDXK, GNAL, AURKA, POLR2C, HYAL3, SLC4A7, LRRC28, DAPK1, SPATA17, CHRD, ZNF579, ATG9A, ID1, APOM, FURIN, TBC1D8, LMCD1, STPG3,
FZD5, FRAS1, SYS1-DBNDD2, AMDHD1, NDUFAF3, TTLL9, RASSF7, PNKD, RNF26, MROH8, UBE2Q2, MYLK3, SLC48A1, UNC45A, HSPG2, VPS26C, MAP4K3, ROBO1, PHKA2-AS1, HIVEP2, DBNDD2, COPE, CCDC183-AS1, LOC100507033, ATIC,
SLC5A6, LDLRAD2, STPG3-AS1, UBASH3B, ABHD8, C20orf144, CTDSP1, ARHGEF12, HDAC6, CMTM8, LOC100506634, PPP2R1B, C2orf72, LEMD2, AKAP7, EHBP1, CTSV, SIDT2, RTN4RL2, GLI1, RGP1, NQO2, PLCD1, DDAH2, SIK1,
AMH, RND1, PDCD6IP, COMMD4, PLLP, SORBS1, PLIN4, TESK1, TIMM17B, CDK5RAP2, SLC26A6, MIR4321, MRPS11, PECR, TLCD4-RWDD3, GAS2L1, PGM3, B4GALT4, MYL9, ID3, SHB, GRAMD1A, VTN, RBPMS, OGFRP1,
PLPP3, TMEM214, SEC13, LINC01588, TRIM41, H19, FAM135A, C5, TLCD4, PLD1, PACSIN3, ERF, GGT1, KAZALD1, FBXO17, BAMBI, TRNP1, ZNF628, SLC2A3, CLTA, RWDD2A, ACP2, KIF13B, VCP, SAT2,
IRF2BP1, PTPRG, LACTB, NEK10, C3orf18, PRX, MGAT4B, LARGE1, IBTK, TUSC2, FRMD4A, SLC39A14, ZNF621, ORC4, PHPT1, PIGO, DIXDC1, PRC1, SLC29A4, GPKOW, LOC100129518, LOC100507487, PEDS1, CCDC102A, TGFBR3,
ATP7B, MIR4469, PLEKHG2, SON, MRPL43, ACAT2, BRAF, LOC100132215, ANXA4, TMPPE, LOXL4, ASXL1, ABCD3, CNNM2, LOC100128653, MOGS, DONSON, MYO1E, PLCXD1, MFGE8, MYOM1, MSMP, MIR1915HG, MMP15, NEU1,
EMID1, CASKIN2, NBPF3, CCDC183, LAMB2, FBLN1, SEPHS2, C8orf58, FGFR1, MEIOB, AJM1, BAG6, EPS8, ADCY6, PPP1R2, FNDC3B, PLEKHA1, CUL7, BCL2L1, MTUS1, TK2, NECTIN3, TMED6, TPM2, TTLL4,
TBC1D12, PTP4A1, LOC100505942, SUGP2, PDSS2, IFNAR2, ADGRG6, ITGB5, FZD4, SPSB2, PDF, KIAA1549, HDLBP, SERTAD3, HDAC11, EXTL3, SEMA6A, SPATA31H1, RERE, TM4SF1, KLHL25, DCTN1, CPEB4, RBM20, OXTR,
PRKAR1A, VARS1, MIR4687, GSS, RPN2, CARD10, NBEAL1, IP6K1, TROAP, CNNM3, ST3GAL5, DIS3L2, PCSK4, NFKB2, AP2A2, TMEM151A, LRP10, SLC30A3, CRELD1, MYBL2, GLTPD2, PEX12, NAA80, STAT1, MPPE1,
POFUT2, HSPA2, UPF1, RN7SL1, SLC25A42, MID1, GNG13, AKAP13, PCYOX1, PRPF40B, GDPGP1, KIAA0319, CTSA, SEMA6B, ARPIN-AP3S2, PEX6, LGR4, ARMC7, NBEAL2, SCAND1, RHPN2, ID2, SLC38A10, RASD1, SUMF1,
COG8, COCH, OTX1, TBL1X, PDRG1, HYAL1, TRAPPC10, HACL2, CYREN, NR4A3, GOLGA2P7, VPS54, EEIG2, MTCL1, SPNS1, AGPS, COL18A1, GPR137, GAREM1, DLGAP1-AS1, SLC2A4RG, PREB, SNRPA1, YPEL2, VARS2,
SLC35H1, NFE2L2, BORCS8-MEF2B, PFKFB3, FZD1, NRBP1, CADPS2, MIR3656, RPP25, ZNF445, CD24, CDK16, FGD5-AS1, LOC730098, HMOX1, ZNF558, CLASP2, NDRG4, PLAGL1, HILPDA, SMPD4, LOC642423, UGGT1, ADGRF3, SELENOS,
ABCA7, SELENOP, TLNRD1, OGG1, ERGIC1, WNT4, SEMA4F, SYMPK, SEPTIN2, SUV39H1, ADHFE1, TPSG1, IGF2R, TRAPPC4, VPS33A, HSPA1L, DNAH7, MIR4667, TTC21A, LOC642852, DRC10, BMERB1, CFAP298, SAC3D1, PTPN4,
ARID3B, P4HB, ACVR1B, HYKK, ZNF592, GMPPA, KANK2, EPOR, TMEM184A, BCAR1, HMGN3-AS1, MIR4442, STIM1, SLC66A1, MYL12B, BORCS7, ADCY5, FOXJ2, DPAGT1, SYNM, ID2-AS1, HFE, GLB1, TGIF1, XKR8,
NR4A1, ST20-AS1, ELOVL1, GLUD2, TSEN34, ARFGEF2, RCCD1, SPAG16, ROMO1, PCBP1, IL32, ENO3, LOC100506071, DYNC1LI1, CGNL1, RNF207, CCDC152, ABCC6, LLGL2, REEP6, RNPEPL1, HHEX, MCM3AP-AS1, SLC45A4, LOC100652768,
LRRC73, FAM193B, GMPPB, LIN7B, IQUB, LSS, MAML3, WWOX, LRRC75B, CLDN1, STAU1, SETD4, FOXRED1, IFITM3, SLC35A2, ARL2-SNX15, MPST, C8G, MVD, BCL9L, LOC100507520, WDR13, LOC100506922, C6orf47, SVIL,
SLC37A4, DYNLRB1, BCAS4, TMPO-AS1, COQ8B, ELK1, PIGT, SYDE1, MGAT1, RAET1E-AS1, LMNTD2, SLC39A7, ZNF852, PRICKLE4, GRHPR, SLC23A1, FRMD3, CCDC106, CFAP410, ACOX2, ANKRD52, JAK1, M1AP, NKIRAS1, PCNT,
KRT18, CASP9, EID3, MTMR14, POLR1A, NECAB3, GSTP1, LOC440300, CDH23, SLC9D1, CCHCR1, FBXW5, POLR2L, SLC17A5, DENND5B, PTPN23, TM2D3, RRS1, TXNDC5, HS1BP3, CACNA1H, CATIP, ABCC2, HCCS, LAMA5,
FAABTP, ACOT1, LOC100288152, AHI1, CFAP20DC, PPIB, DDX49, BLOC1S5-TXNDC5, CCDC78, RAB37, DMWD, CCDC97, MST1P2, PIK3AP1, ULK4, ETV4, TAOK2, HYOU1, PABPC1L, ASIC3, POLRMT, DISP1, VWA5B2, CHAF1B, ALDH7A1,
TARBP2, LINC00963, CLTCL1, ACOT2, MAPRE1, LOC100653137, RELB, ABCC4, PEX39, SAPCD1, ARL8B, PLIN3, CEP250, LIMS1, TMED9, LOC692247, EDC3, SACK1D, ADRM1, ZNF620, ARID3A, FAIM, KCNC4, VASP, GPX4,
ZDHHC14, AMIGO3, TARS3, TRIP10, POLG, DHRS11, IER5L, TPPP, CCDC92, UBXN11, POMGNT2, PGGHG, TTLL13, PDZK1, GABARAPL1, POTEKP, BSG, MPC2, GAS2L3, SPATA33, SATB2, SLC2A13, TMEM115, NDOR1, SETD5,
SNRNP70, MIR3615, DAG1, SELENOM, ARAF, ARL2, SCAMP2, UNC13B, PTPN21, TATDN2, SOD1, SLC35D2, LTB, PON2, PTDSS2, PROS1, FUCA1, SNX22, HERPUD1, CAPN7, ATP8B5P, SGPP1, PEDS1-UBE2V1, RREB1, KCTD11,
CAD, MTHFS, NCOA3, TNFAIP2, PHLDB1, MVK, EOGT, CXADR, JAGN1, ZNF341, MAN2B1, COL7A1, KIF21A, ANPEP, OSGIN2, CIDEC, RANBP17, PDIA6, RP2, EFCAB12, DDX23, RPUSD3, SLC39A5, MAFG-AS1, ZNF771,
VIL1, ENTPD7, ZWILCH, CLDND2, TIRAP, ZFAND5, CREB3, ZFX, HM13, C1orf122, SLC66A3, SLC35F5, MIR4701, NGRN, HLCS, ARHGEF40, NUDC, PTRHD1, SLC38A12, SNURF, MKRN1, HDDC3, OSBPL10, PRC1-AS1, RIPK1,
SNRPN, GDF15, DXO, WDR73, PKLR, RFK, GCN1, LOC145837, SMIM13, AKT1S1, RPS6KA3, RN7SL2

Low expression (855):
NDUFB5, ARL13A, TRAPPC11, LRBA, MRPL47, UFSP2, DNAJC19, RWDD4, FAM76A, ATP5PB, MED4, PRIMPOL, RBM23, GPALPP1, PIK3CA, PRO0611, TENT2, SLC25A38, SUCLA2, ACTL6A, CASP3, FLJ44635, CDKN2AIP, CHMP4A, UTP23,
EXOSC8, ZNF639, CENPU, ING2, ACAP2, PPIP5K1, TBL1XR1, ANKRD53, RBM48, ANKRD37, ZNF747, MLANA, NAIP, LSM12, FAM133B, LSG1, FRG1, ALG5, GTPBP10, RC3H1, PDCD10, GPR68, GATAD2B, NUCKS1, ZNF280C,
GSDMA, MORF4L2-AS1, ANAPC10, NSRP1, LRRC37A2, LINC00910, TMEM33, CFAP97, APOL4, JPX, NUDT15, NOAZFP, GTF2F2, DIAPH2, HK2, ISY1, POC5, CD27, FP6628, UQCC4, CCDC146, UTP25, DYDC2, AKAP3, CNTD1,
UFM1, ZNF394, ZKSCAN1, LRFN4, RNASEL, SLC35A5, GCOM1, FXR1, LEKR1, ANKRA2, GNPTG, COPG2, MAP3K5, ISY1-RAB43, FBXL20, PDE8B, CD27-AS1, GAS5, TAS2R20, ZNF22, SH3BP2, BAZ1A, MFN1, LINC00847, DBT,
ALDH9A1, PIPOX, SYF2, H2BC18, FAS, PIN4, TRAF3IP2, ZNF718, CATSPERE, ABHD18, NPIPA3, DCTD, LOC100293044, CEP20, NBR1, BGLAP, LIN7C, TCEA1, RAP1A, LRRC34, RAP1GDS1, IRF2, MARVELD1, MIR106B, DHRS4-AS1,
SPAG5-AS1, ZNF92, TMEM128, UST, MIR4680, LRRC39, CEPT1, LNX1, DDX20, ABHD11, ESD, PMS2P9, CATSPER2, AGAP11, KRIT1, SNORD81, TCEAL8, TRAPPC13, TBCA, AMY2B, ZNF212, NUFIP1, TAS2R19, PCNP, KCNJ5-AS1,
SUPT20H, TRMT13, RIOK3, VPS35L, RBBP5, NRSN2-AS1, SNORA65, TAPBPL, LARP7, GTF2IRD1P1, YPEL3, DNAJC7, ITGAX, RNASEH2B, TRAF3IP3, BOLA2B, ANKRD19P, ZNF22-AS1, GPBP1, NPIPA2, SCAMP1, MDP1, NPIPB4, CAPZA1, LINC00467,
FCMR, PAXIP1-AS2, SLC30A7, BICDL3P, PRDM1, BECN1, RSBN1L, CWC25, RNF14, NOX1, PIN4P1, PLEKHG1, CCNH, TPT1, SMARCE1, GCNA, STEEP1, RSBN1, ABRAXAS1, AIMP1, LINC00987, SDCBP2-AS1, ZNF141, EAPP, TMEM187,
ATP13A3, HMGB2, THOC2, POLR2M, LOC100506730, GAS5-AS1, IKZF5, LRRC70, ZNF148, EGF, S100A5, EXOC1, FUNDC2, PKNOX1, CRAMP1, SCARNA9, CD101, SH3YL1, PDAP1, SDCCAG8, RBM43, MRPS31, TIFA, BEST1, F12,
KLHL20, CNBP, USP13, PCDHB9, CASC3, OSBPL7, NLK, NHS, BDH1, LOC100508782, CWC27, BRD10, TBCCD1, KLHDC10, CTSO, ZAN, UBE2K, STXBP5L, FCER1G, PRG4, GOSR1, RPL24, CCDC43, ZGRF1, WBP4,
MTBP, TMEM161B, EIF4E3, ZNF302, HTATSF1, KLHDC9, LY6K, TMEM106A, PTCD2, TXNIP, STX6, RCHY1, RPL23, TIMM23B, SNORA69, ZNF273, SBDSP1, NHLH1, ADCY7, SNORD80, EIF4A2, LOC441242, ARL17A, ZC3H7A, LINC02210,
ZNF3, DLEU2L, RPL39, RHEB, AASDH, TFR2, DDX50, GPATCH11, SNX19, PLAAT4, ULK2, LOC389247, BCAS2, CCT6A2P, SMARCA4, CCDC71L, CCNG2, MIR4263, SNORD42B, RBM8A, PLAC8L1, CHCHD1, TMEM81, ASTE1, NAAA,
ZNF561-AS1, LIMK1, DENND2D, ITPKB, SERPINE3, ZBTB33, POLK, JAKMIP3, MT-TG, ENOX2, DCAKD, TACR2, SMC1B, TMOD4, KLHL8, ZNF286A, NOM1, RBMX2, C1orf162, CCNP, CRIPT, MIR1204, CRHR1, FIP1L1, UQCRC2,
SBSPON, NAA16, ADIRF-AS1, ZNF669, TMEM248, RPS3A, DHX58, HPRT1, CIRSR, DIMT1, PIGY, TMEM243, CD47, PPWD1, TRIM33, SUMO3, MECR, GTF2H3, TELO2, HCLS1, ATG3, MED1, RETREG3, BCL10, IFT20,
FUT1, SNORD4A, AHCYL1, SETDB2, STAR, TSSK4, AARSD1, SLC16A6, DBF4, C1orf74, MT-TR, GTF2IRD2P1, GTF2B, ZFAND1, VPS72, ACSL1, CRYGS, RHOT1, NIPAL3, MORC2-AS1, LOC100128361, RNPC3, PCDHB14, LIN54, TMEM192,
UAP1, NDUFA5, MTRF1, PPIG, CPSF4, LRCH1, LOC100506248, RMP64, LOC100294341, RPL36A, SNORA53, TRIM13, WDR25, CUL2, POLR1F, PLD6, SNORD47, MED30, ARL9, CIRBP, MREG, FIS1, BTBD6, CCDC122, SH2D2A,
LOC648771, JAK2, ZFAT-AS1, SNORD103A, LAT2, AK3, ABCB6, RFXAP, CAMK2A, SPATA9, ZC3H13, BOLA2, KCNRG, ZNF510, ABITRAM, ALKBH4, TEFM, C9orf78, MTX3, KIF2A, LOC728024, ENOPH1, MIR3654, ANAPC13, RN7SK,
MRPS14, APOLD1, CFAP96, FLT3LG, NLRC3, LOC646999, MYO10, KCTD1, PUM3, CCDC39, BLTP2, MAX, GPCPD1, MT-TS1, ZBED8L, BID, TSGA13, LOC100506458, CLNS1A, ARF2P, RABGEF1, MT-TI, SRI, WSB1, ZC3H11A,
PROCA1, PI4KB, MAPK8, SLX1A, FAR2, NCK1, LRP2BP, RAB41, NT5C3A, RNF135, MTMR1, MAST4, TBC1D20, AP1S1, ING4, ARSG, SLC39A8, FAM184B, RGS10, THBS4, DAP3, SIKE1, MYH15, LOC100287290, TTC14,
IFIT3, LAMTOR3, DHRS4, WASHC1, EZH2, FAAH, GRIP1, RAB6A, BAZ1B, EBPL, MLX, ZNF490, LOC645405, HELQ, SLC25A36, NFATC1, CUL1, NMI, ZNF827, STAT5B, ESF1, ATP6V1A, YIPF2, TATDN1, DDX60L,
RANBP6, ITPA, SPAG17, SEM1, LTBR, STAG3L4, COG6, PRR34-AS1, UPF3B, PCMTD1, N4BP2L2-IT2, CCZ1, MT-TH, TRIM44, SMIM15, THNSL1, RETREG1, MT-TD, SUZ12P1, PGBD3, CAMK2B, MECOM, COX7B, ZNF107, SLC25A4,
ARHGEF37, NFX1, WDR74, LOC100506606, RAD21, CALHM2, MRPS18C, TAF4B, GFM2, ZNF16, NUFIP2, PMF1-BGLAP, TBCK, YBX3P1, RUNX1, CRPPA, SLC12A8, TBC1D23, UCHL3, COPA, SNORD58C, DCP1B, RPL34, UHRF2, PEX7,
GADD45A, DHX8, LOC100506321, SLC30A9, NMD3, NBPF8, SPOP, ZMAT3, STAMBPL1, LOC100127974, TFAP4, KATNBL1, ZNF74, CCP110, COG3, DLG3, LSM6, RPL27, KMT2C, LOC100129216, ZNF252P-AS1, FMN1, RPS27, USP38, EIF3CL,
SNORD76, CA14, PSMC3IP, ZNF462, THAP9-AS1, LAMA2, PFDN2, DYRK4, SNORD24, NAPB, VAMP4, GMPR, SLCO3A1, RPS6KA2, NDUFAF2, VPS50, PHF6, NSMAF, MCMDC2, DUSP12, BUD31, TSTD1, NR1D1, ZKSCAN8P1, TMEM68,
MCTS2, TAF1A, CCNI2, ODR4, PMF1, TTF1, LOC100288181, NR1I3, RPS24, ARR3, ADSS2, RAP2B, TSLIG1, SARS1, YWHAG, OCIAD2, ATP1A1-AS1, DPP7, ST7L, UBE3A, IDH3G, NFATC2, PAIP2, CCNB1IP1, CENPP,
SNORD79, PVT1, UQCRB, SPTLC1, PPIF, FBXO32, ADAM15, NTAQ1, LOC100128416, EIF3C, PLGRKT, CBR3-AS1, DHFR, TNKS2, CRLF3, NR1D2, ZNF34, GNAT2, RCL1, PSMB8, STAT6, RPL23A, ALPK1, RLIM, HAUS6,
KGD4, GTF2IRD1, NUP50-DT, SAMD9L, SDAD1, MCTS1, IRF7, SNORA5B, TAF1, ZNF789, KLHL12, LOXL3, SNORD102, NBPF14, NUP54, LOC646626, STAT5A, EXD3, MEAF6, PRR34, PCDHB10, ALX3, SYNC, STAG2, COMMD6,
PROSER1, HNRNPA3, S100A6, SLC51A, BLOC1S2, CASP4, ZNF814, SCAI, MIR7-1, CAMK2G, SDHAF3, IPPK, SEC22A, DTX2P1-UPK3BP1-PMS2P11, ELAPOR1, CHN2, DBR1, SCMH1, ZNF785, EIF3H, CEP152, GAS6, PAX6, CATSPERD, ARPC1A,
WDR77, PTPRB, MICU2, GMFG, ATP2B4, SNX25, NSA2, INSIG2, HECA, LOC100049716, ZCCHC3, SNORD78, TRIB2, RFC2, PEX11G, ERCC8, ATXN3, DERL3, TRIP6, PTP4A3, SNORD63, RPS23, METTL15, RSRC1, ZNF786,
TBXAS1, SPATA13, SNORA31, GOLPH3L, MAP7D3, CENPQ, POM121C, DTD1, ZBTB6, NDUFAB1, SREK1, CGAS, SLCO4A1-AS1, SLC39A4, ZNF430, HSPBAP1, PNCK, EIF4E, BZW2, NDUFA13, C10orf143, JMY, IL12RB2, SORL1, STMN3,
MORC2, SDHAF4, L3MBTL3, LDAF1, SLC25A37, GAS6-AS1, PBDC1, TRMT5, TBC1D4, CACNB4, SLC13A4, FAM204A, PRPF38B, PEX19, PSMB3, DOK1, GNRHR2, ZRANB3, JRKL, C1orf56, MOSMO, PLEKHM1, RUNX2, SATL1, VWA8,
SUPV3L1, NPDC1, ABCE1, RTF1, IL17RE, CDC42EP3, EIF4H, PTPRE, TMEM79, SPCS2, NUDT16, TRIM14, RALGDS, ZNF783, SCFD2, GUCA1B, NYNRIN, COX6C, TNK1, CDCP2, NDUFAF6, ZDHHC1, KLF12, RARRES1, MDM4,
UTP6, PPAT, NPIPB5, MIR1244-1, RNF138, TATDN3, SNORD44, TREX1, KPNA3, PKD1L3, ZFAT, CCDC28A, NUF2, ZNF250, VBP1, COPS6, ENO4, SCYL3, SUZ12, DMAC1, U2SURP, CENPH, ZBTB43, MTSS2, PARP10,
SPDYA, PIM3, RIN3, LDHAL6A, ATP11C, PAPLN, GP6, NUP58, RPS6, TAF5, PIP5K1A, TKTL1, CAPG, ISG20L2, ANKRD27, RPS4X, PMS2P3, RABL3, SLC25A32, POM121, RPS15A, METRNL, ABCB7, HMGXB4, CCDC162P,
UBE2Q1, CRIP1, NUB1, TRPS1, MYO15A
